PHLDA2 (Homo sapiens): relations recorded in MSigDB transcription factor motif sets

PHLDA2 has its expression controlled by BACH1; BACH2; JUN; NFE2; NFE2L2; POU3F2; SP1.